Organism: Mus musculus
Source: miEAA, miRTarBase mature

microRNAs (1):
mmu-miR-466l-3p

microRNA set: Alkbh6
